Factor: ZNF391 (zinc finger protein 391)
Organism: Homo sapiens
Source: ChIP-Atlas target genes
Method: ChIP-seq peaks within 1 kb of the transcription start site, averaged over public experiments; at most 1,000 genes are listed

Genes ranked by mean peak score (1000):
STAT6, CASC3, GBA1, POLR2J3, WASF2, TIMM44, BRWD1, NDUFS7, LRP6, HEXIM1, STX16, ZNF790, NUF2, SLC35E2B, SMAP2, RBM42, SYNCRIP, REXO4, DCP1A, NME1-NME2, NME1, ITGB3BP, EFCAB7, NDUFS3, KBTBD4,
MTF2, PAFAH2, FRA10AC1, GABPB2, GPR137, AURKAIP1, BAG6, ECE1, H4C15, H4C14, ZMPSTE24, ERAP1, UBE3B, ZNF566, KLHL32, DRG2, ANP32E, TFPT, PRPF31, PAXBP1, HEXA, ZNF829, ZNF568, MRPL44, USPL1,
HMGB1, SUPT7L, SLC4A1AP, KDM5A, CCDC77, STX18, PCID2, CUL4A, ARHGAP28, SEMA6D, ZNF527, ARFGEF2, SLC2A12, SOX8, LMF1, PSMD8, ZNF529, ZNF382, NOTCH2NLC, CCDC97, SSBP1, TMEM101, CDK5RAP1, HOXB13, TMEM259,
NOL12, DDX3X, SRFBP1, DSTYK, ZNF383, BRPF1, ATXN7L2, TRIP4, SF3A3, NOP16, HIGD2A, MDGA1, EPHB1, SPSB1, LAMP1, MRPL21, KMT2B, IGHMBP2, KPTN, USP30, ZNF391, PTPRU, SMG7, SPACA6, PIK3R3,
CREM, TCF3, UBC, DCAF10, POLR3B, TATDN3, NSL1, WHR1, DXO, DISC1, RSPH4A, SPRING1, RNFT2, CHUK, TEX19, SAMD4B, CCN1, PEX3, GTF2H4, ADAT2, ZC3H6, COL6A1, ZNF260, ZNF233, RPS4X,
MED23, KDM5C, MRPS31, RSRP1, STAT3, DMAP1, HAGH, FAHD1, COQ8B, CCDC88A, ZFP30, SFSWAP, CCDC174, ZNF571, ZNF540, NFKB1, ZNF335, CADM4, RELT, MRPL48, HCFC2, GLT8D2, MTRFR, TMEM248, KCTD9,
CDCA2, TRMO, TMEM222, PRDX1, CALM2, SLC24A1, INTS14, HSP90AB1, CPPED1, TMEM242, H4C3, AP1G1, WASHC2A, PNP, RNPS1, RFX1, EPHX4, ZNF292, RBFOX2, CSTF2T, GTF2H2C_2, GTF2H2C, TSC1, RBBP5, GFI1B,
PDE4A, SRSF7, TSLIG3C, ZZEF1, DNAJB12, CYB5D2, NDUFA2, IK, TUT1, ATAD2, ZNF345, SMARCD2, MVK, MRPL55, GOLGA3, DPP9, PAF1, DDX41, CAMK2N1, NUFIP2, TSHZ2, TOB2, ARSA, MRPL39, FZD1,
BTN3A2, SPAG9, TRDMT1, INTS6, VPS33A, UBE2Q1, ITFG2, VDAC2, RTTN, MAP4, HMGA2, CCAR2, RPL5, MARCHF4, NOTCH2NLB, NAGK, RPL37, PKM, MACO1, IL17F, B4GAT1, SREK1IP1, CWC27, CACNG4, TOR1AIP1,
NOL8, CENPP, PREX2, INTS10, ZNF180, ZBTB45, MAPT, RPS26, EIF2D, SPOP, SLC25A53, PPIP5K2, GIN1, TIMM22, PRRT4, GTPBP3, TNPO3, CAMKK1, BUB1B, TACO1, OBSL1, NOTCH2, MYNN, INHA, GTF3C5,
AJUBA, ZCCHC24, RAVER1, NOTCH2NLA, ZNF284, HNRNPH2, MGAT1, INTS12, GSTCD, SPDYE14, SPDYE10, FUS, CYP4F11, COX16, ALKBH3, AHCYL1, ZNF408, SRCAP, LOC730183, ARHGAP1, RBM28, RABGAP1L, SETD1A, RBL1, PHLDB3,
ADAR, TRAPPC9, HIF1AN, CDC6, CCDC59, BCAR3, WDR74, PPP5D1P, GINS3, CDK19, CALM3, AMD1, EIF1AD, BANF1, UROS, KMT2D, C19orf53, BCCIP, TTI2, TDRKH, PRKAR1A, SIRT4, BCL9, GID4, ATPAF2,
ZNF850, TMEM50A, SMARCC2, CLPTM1, TSFM, TOMM22, SEMA6A, DRC8, PCBP2, LRFN3, BACH1, MIGA2, CATSPERG, GNAL, VPS13B, MYL6, LYPD5, GMNN, EIF4G2, CCDC136, SAR1B, LTA4H, LSR, ZSCAN30, ZNF780B,
RTEL1, LRFN1, IGDCC4, DDX39B, YARS1, TPR, S100PBP, ODR4, KDM8, CFAP20, ODAD2, ZNF839, PRRG2, NOSIP, MYO3A, HAUS5, CCNC, ZNF780A, ZCCHC9, PPP6R1, GCDH, ZNF582, YTHDC1, TOP3B, VAMP1,
IFT56, PCNA, KDM3A, CMBL, RPS7, OGT, ETS2, DCP1B, UBE2I, FITM2, AP3S2, ZNF576, TRUB2, IRGQ, FAM234A, EIF2B3, COQ4, METTL1, LARP1, EEF1AKMT3, ZNF687, VTA1, NMBR, ZCCHC4, MCOLN1,
IPO4, B9D1, SLC39A11, RPLP1, POLG, SMG9, RWDD1, MRPS35, WDR11, NDUFB3, MAN2C1, HYCC2, SRGAP3, SPRYD7, SGF29, POLR2B, NSA2, NOA1, GFM2, CCNI, TXN2, SNX17, EIF2B4, ZNF181, WDR83OS,
WDR83, USP35, UBB, SSBP2, SMG8, SKAP2, NOC4L, KCTD21, DDX51, CZIB, CDC73, TTLL7, TM9SF4, SKP1, H4C8, FLNB, ARHGEF12, VPS52, TK1, SLC8A2, RPS18, RPL26L1, MEMO1, SECISBP2L, PROSER3,
PRDM8, CHEK1, RBM8A, MIS18A, LRFN2, CALM1, ZBTB4, TOMM40, RPS19, PSTK, POLR2A, NCAM1, ATAD3A, ZNF461, TOX4, STXBP3, RPLP0, RAB2B, PRMT5, PDE8A, SLC39A3, H2BC26, H2AC25, GSTA4, CUL2,
CEBPG, KICS2, BICC1, ZCWPW1, MEPCE, GTF2H2, ERBB3, STX4, RAD52, GRPEL2, ADAMTS10, VPS35L, STX6, FAM168A, ZNF274, WDR62, THAP8, RHOBTB1, PSMD9, POU3F3, NUDT15, NRSN2, HPD, CALR, C15orf61,
AUNIP, ALG10B, ZNF165, RPS12, MRM3, HUS1, GLOD4, SLC1A3, RPS29, RPL27, KCNK5, EGR2, CLTC, BRF2, THNSL1, STOML2, SNRPD3, RARS2, ORC3, NT5DC1, NEURL2, H4C4, GUCD1, CTSA, SLC25A23,
RNF207, FBXW11, CHD4, CCDC169-SOHLH2, CCDC169, MYLIP, FBXO27, ATL2, WBP4, RRP15, PRDM6, ELF1, DHX40, CIAO3, BLOC1S1, ARHGEF1, WASHC2C, SBDS, PSMB4, MPI, COQ3, WWOX, HES1, C18orf21, ZNF827,
POLR3D, MTBP, MRPL13, CNTROB, RIMOC1, ARL6IP1, ZNF629, TRAF6, RAG1, NUP85, KIAA1586, CCDC91, ADAMTSL2, RSPH3, NUP155, FBN2, FAT4, C12orf57, WDR36, TIMM17A, NMNAT1, MCCC1, LZIC, ATF6, ZYG11B,
PCIF1, NBPF1, GNB2, YWHAZ, TMEM18, SURF6, SIRT6, PAK1, NUP107, JOSD2, FAM131B, EXOSC8, CACTIN, ANKRD24, PHIP, MUC1, LUC7L2, LOC112694756, KPNB1, HSPE1-MOB4, HSPE1, HSPD1, FMC1-LUC7L2, FMC1, DDX46,
CABIN1, AMOTL2, PCSK1N, NECAP2, DUS2, DDX28, COPS7B, CDIP1, TOMM6, NTNG2, NUCLEOLIN, HIPK1, HIP1, ZNF212, YJU2, TMEM168, HINT3, CHMP7, UTP3, S100A2, RPL38, PRRC2B, ENDOV, EFTUD2, DNAJC14,
DNAAF19, ASB6, ACTR8, ULBP1, TFCP2, REX1BD, NFYC, LBX1, FOXJ3, SCAMP2, RAD51AP1, OTULINL, HEMK2, GPHN, GET1, FERRY3, WSCD1, TSNAX, SEC22B, MBTPS2, IFNAR1, ZFP91, SRSF6, POLR3E, PFDN4,
PAWR, NR2F1, NPAS4, DISP1, CYP51A1, CD164, ADGRL1, ADAM15, SH3GLB1, RPP21, RNF150, NOL7, MED11, IPO13, ETV4, DHX33, ATG101, SRSF2, PSMF1, MFSD11, GTF2A1, GPR85, EIF2S3, DPYSL3, CNOT6,
ALDH9A1, ABCA3, ZNF565, ZNF146, PRR3, PPP6R3, OCIAD1, KAT5, HIRIP3, GOSR2, GNL1, DNAH2, ZNF219, UCHL5, TTC23L, RO60, PSAP, NBN, LRRC37A3, HEXIM2, GON4L, COA6, C10orf88, BRWD3, ADSS2,
ZNFX1, ZNF428, PSMC4, PRPSAP1, MLEC, DCAF1, CSE1L, ZSCAN20, ZNF3, ZDHHC3, ZBTB40, SS18L2, SEC22C, METTL26, LRRC59, ILF3, GTF3C6, EXOSC7, CCDC107, ARHGAP19, TXLNB, TUBA1B, RASA3, MATR3, GTF2H3,
FOXJ1, EIF2B1, TUFT1, RPS14, NICN1, KLHL20, HEMK1, GABARAPL1, FBXW4, DYRK1B, CENPS-CORT, CENPS, CDC14A, ADPRS, SLC35F5, SLC33A1, PTP4A2, POLR3A, GABARAP, EFCAB13, BRMS1L, ARNT, ZNF471, YWHAE, SNRPD2,
SLC25A46, RAD54L, QPCTL, PRPF40A, NAV2, MAGOHB, KCTD15, IRAK1BP1, IKZF5, HDAC6, FAM227B, DTWD1, CTSL, CCDC124, ARL6IP6, ANXA7, ACADSB, ZFP1, SUGCT, SPHK2, SMIM13, RPL18, RBSN, PNRC1, PGAP1,
MRPS14, MPLKIP, KCNH2, GPHRA, FEM1B, DPF1, DDHD2, CCDC187, BMS1, YWHAG, TAGLN2, SNAP47, RPL15, NKIRAS1, MPHOSPH10, MCEE, JMJD4, CDC37, BSDC1, ZNF793, ZNF561, VPS25, TNFRSF10D, THAP5, TBL3,
SOX5, SMG5, SCN1B, SACM1L, RPS15A, RPN2, PPIH, PARK7, MTG1, MROH8, EXO1, ECH1, DNAJB9, CDK12, SCYL3, PDIK1L, PAK4, LTN1, ERICH6, CIMIP5, B3GAT2, ZSCAN22, SELENOH, RPS8, RBM22,
DYM, CYCS, UQCC4, AP2S1, USP15, SNRNP35, SLC44A1, SF3B5, RARB, PMS1, ORMDL1, HES4, ATF7IP, AARSD1, ZNF518A, ZNF207, TUBA1A, SUPV3L1, ST8SIA1, PRKCI, PPARGC1A, PARL, LAMTOR5, KIF15, KIAA1143,
HLA-DQA1, HIBCH, FBXO33, C5orf15, ATP6V1B2, ATG4C, XPC, TVP23C, TARDBP, SLC25A51, LSM3, IPO8, EPS8L1, DNM3, DIABLO, CENPN, CACYBP, ANO8, ACTN2, ZFP82, ZER1, WDR4, SRSF3, SNRPB, PITPNA,
NFE2L2, NCOA3, MTR, HNRNPA0, HJURP, FDXACB1, FANCD2, DMKN, CNPY3, CETN3, CFAP68, B4GALT3, ANGEL2, TBC1D19, SENP1, POC5, PFKM, OGDH, LUC7L, LANCL2, ELAVL2, DTNA, DHX8, ZNF426, USP32,
UBE2QL1, TEFM, SMARCAL1, PA2G4, NOP2, NME2, NDUFAF2, KCND3, ERCC8, DDX1, WASHC5, WARS2, TYK2, TLE3, THOC3, SSTR2, PEAK1, PCNX2, NUP133, NSMCE2, HMG20A, ELK4, DTX4, CDO1, BLOC1S2,
ZBTB17, UNK, TUFM, SLCO4C1, SLC38A1, SH2B1, RPTOR, RHEBL1, LRRC8B, KDM1A, JOSD1, IGF2BP3, GFM1, FTL, CDKAL1, ALG10, XPNPEP3, ST13, SPATA24, RPL6, PRMT2, KSR2, ENOX2, DCPS, CSNK1D,
ANKRD13A, RNF6, RBM34, PRCP, PLAG1, OS9, MZF1, MTHFR, MSTO1, FAM107B, DNAJA1, DDIAS, CLCN6, CHCHD7, CEP192, APTX, ANKRD13C, AGFG2, ZNF593, ZNF570, ZKSCAN3, ZC3H10, UBE2B, SNRPE, SNAPC5,
PDAP1, INO80C, GADD45B, CDKL3, C1orf232, BUD31, BRIX1, ARG2, ZNF674, ZNF425, ZNF398, TRIP6, SMN2, SMN1, RPL10, GOPC, FDPS, FAM43A, EMC9, CCNL1, ARL15, ZNF567, ZNF221, TMBIM6, TIGD4,
MORN4, ITPR1, GPSM2, FAM20C, EDC3, ARFIP1, ADPGK, UFSP2, TCF7L1, ST3GAL3, SLC35A4, PEPD, NDUFB1, ETFB, CPSF2, COQ7, CDC25C, APBB3, AMACR, ZNF48, XKR9, URB1, UCP2, TRMT2A, RANBP1
